# NFYB (nuclear transcription factor Y subunit beta)

Organism: Homo sapiens
Source: ChEA3 tissue library, other lower GI
Content: genes co-expressed with the factor in samples of this tissue

Co-expressed genes (300):
BMI1, CGGBP1, CCNJ, ZDHHC17, SRSF10, SLC25A36, SYNCRIP, FAM76B, EPM2AIP1, BBS10, ZBTB26, FBXO11, ZBTB33, MTX3, DCAF17, ZNF770, BCLAF1, TIGD7, ZNF354C, IPO7, ATG4C, SFPQ, NUDT21, RNF146, GNPDA2,
RPE, TTC14, IFT80, TRAPPC13, FMR1, NXT2, ZRANB2, IMPACT, C18orf54, TMEM123, FAR1, QKI, TIA1, ZBTB6, RP11-611L7.2, FGFR1OP2, SRSF1, GABPA, CTD-2623N2.3, EFCAB7, SLC25A40, TRUB1, PURB, DCUN1D4, DSCC1,
AC008914.1, ZNF117, TAS2R20, AP1S2, BIVM, GXYLT1, DCK, RP3-468K18.6, XPO1, TRIM60P18, SMARCAD1, CPSF6, CBFB, INTS2, HDAC2, POLI, ZNF300, ZNF92, VPS26A, SRP9, RANBP6, ZNF572, UBA3, GTF2A1, TMEM263,
TAF5, SMIM13, RP11-724O16.1, USP1, FAM13B, UBA5, ELMOD2, MANEA, SET, ORMDL1, FAM8A1, NEDD1, CASD1, ZNF146, ZFP1, RBM18, RCBTB2, B3GALNT1, NHS, GOLT1B, CATSPERE, SPCS3, SCOC, SOCS4, CMTR2,
SLC22A16, TRAPPC6B, THOC1, RWDD4, CCDC82, MBTD1, RBM26, STT3B, CNOT6, TSLIG3B, ZFP69, ZNF107, CTD-2561J22.2, DDX6, PTAR1, BORA, CYYR1, MBLAC2, ETAA1, FAM199X, PRPF40A, RAD23B, GOPC, ARL15, SGPP1,
LZTFL1, RP13-210D15.8, PPP1CB, HMGN1, PCMTD2, YAP1, MYSM1, RP11-686D22.3, RB1, ZNF25, RANP4, RBAK, EED, ERGIC2, POT1, ZNF670, ACTR2, EIF3EP1, FOXD4L5, ZNF732, G3BP1, HNRNPK, GOLGA8J, TMX3, RCHY1,
UBE2E1, CHIC1, MSANTD3-TMEFF1, PDIK1L, LRRC40, HECTD2, RBBP4, ZNF449, NAP1L3, WDR5B, NUP54, SMARCA5, PRPF39, ZNF182, AGL, MIS12, FANCL, LIN9, RNF139, PSIP1, ZNF726, RP11-562I5.1, ZNF181, MICU2, SLC30A9,
INTS6L, TRMT13, ZHX1, ZNF781, ALG6, PAN3, CEP85L, GTF2H2C_2, ZNF326, ZFP2, LRRC70, SLC25A46, DIMT1, CCDC14, RRM2B, SPIN3, TOP2B, PRKD3, FUBP1, MSL2, CPNE3, MYBL1, SIRT1, FKTN, AC069282.6,
NDFIP1, STAM2, COPS2, IGIP, RMP64, PAIP1, ZNF878, UBE2FP3, LANCL1, G2E3, PCNP, FIGNL1, VN1R83P, AZIN1, ZNF24, RCOR3, RP11-210N13.1, RP11-478C6.6, FBXO3, LEMD3, RP3-382I10.7, SEPTIN7, APPL1, YTHDC2, TIPRL,
TMEM167A, PAX6, DPY19L2P1, TMED10, ABCE1, HLTF, LYSMD3, BCAS2, ZBTB41, TRIM23, MARCHF5, TRNT1, ELOCP19, RFXAP, BNIP3P17, GPR180, BIRC2, AACSP1, OSTCP1, HNRNPA3, SLC22A15, GASK1B, UBA6, HAUS6, NFYA,
NOXRED1, PARPBP, SYCP2, RP11-258C19.4, VN1R81P, RP11-678L1.1, RP11-797H7.1, TMEM106B, FEM1C, SUV39H2, PRKAR1A, PCDHB12, UBE2Q2, TAS2R14, ERI1, PNRC2, RP11-562I5.2, ABCA11P, RP11-255H23.5, NAP1L1, ZFP69B, DEK, RP11-242D8.2, RP11-397J20.1, C2CD5,
ZNF443, SMC6, PCMTD1, CBR4, ZBED8, KCNA2, ATAD1, CALM2P2, RP11-382D8.3, CTC-493P15.2, TRPC1, PEX3, PHF6, ZNF491, ERVFRD-3, HNRNPH1, WDR36, VAMP4, YWHAZP4, USPL1, RP11-526D8.11, OXR1, RP11-517P14.7, FASTKD3, ARL1
